Increased Defecation Amount MP:0003867
Mus musculus, Enrichr library MGI Mammalian Phenotype Level 4 2024

Set type: genes associated with a phenotype
Resource: http://www.informatics.jax.org/

Genes (13):
- C8ORF44-SGK3
- Drd2 (dopamine receptor D2)
- Abhd11 (abhydrolase domain containing 11)
- Dync1li1 (dynein cytoplasmic 1 light intermediate chain 1)
- Nsmf (NMDA receptor synaptonuclear signaling and neuronal migration factor)
- CKMT1A
- Slc18a2 (solute carrier family 18 (vesicular monoamine), member 2)
- En2 (engrailed 2)
- Npy (neuropeptide Y)
- Npy6r (neuropeptide Y receptor Y6)
- Cerk (ceramide kinase)
- Lep (leptin)
- Pdyn (prodynorphin)
